# Epithelial cell, Retinal pigment epithelium

Organism: Homo sapiens
Source: CellMarker 2.0
Tissue: Retinal pigment epithelium
Condition: normal

Marker genes (6):
- CRX (cone-rod homeobox): experiment (PMID 35030321)
- RLBP1 (retinaldehyde binding protein 1): experiment (PMID 35030321)
- RAX (retina and anterior neural fold homeobox): experiment (PMID 35030321)
- BEST1 (bestrophin 1): experiment (PMID 35030321)
- RPE65 (retinoid isomerohydrolase RPE65): experiment (PMID 35030321)
- TYR (tyrosinase): experiment (PMID 35030321)

Cell Ontology: CL:0000066
Papers: Inducing human retinal pigment epithelium-like cells from somatic tissue. Stem cell reports 2022 (PMID 35030321)
